Organism: Homo sapiens
Source: miEAA, GO Annotations indirect mature

microRNAs (83):
- hsa-miR-6749-3p
- hsa-miR-192-5p
- hsa-miR-107
- hsa-miR-3125
- hsa-miR-6792-3p
- hsa-miR-4517
- hsa-miR-877-5p
- hsa-miR-203a-3p
- hsa-miR-873-5p
- hsa-miR-627-3p
- hsa-miR-1911-3p
- hsa-miR-4692
- hsa-miR-485-5p
- hsa-miR-3201
- hsa-miR-4277
- hsa-miR-4796-3p
- hsa-miR-4468
- hsa-miR-208a-5p
- hsa-miR-4695-5p
- hsa-miR-4691-5p
- hsa-miR-93-5p
- hsa-miR-199a-5p
- hsa-miR-3140-3p
- hsa-miR-4645-5p
- hsa-miR-660-3p
- hsa-miR-665
- hsa-miR-7-5p
- hsa-miR-4791
- hsa-miR-3609
- hsa-miR-6753-5p
- hsa-miR-4713-3p
- hsa-miR-5193
- hsa-miR-4514
- hsa-miR-766-5p
- hsa-miR-181a-5p
- hsa-miR-4732-5p
- hsa-miR-4463
- hsa-miR-26b-5p
- hsa-miR-7843-3p
- hsa-miR-4768-3p
- hsa-miR-5197-5p
- hsa-miR-6165
- hsa-miR-4470
- hsa-miR-1238-3p
- hsa-miR-548ah-5p
- hsa-miR-556-5p
- hsa-miR-6784-5p
- hsa-miR-584-3p
- hsa-miR-106a-5p
- hsa-miR-3973
- hsa-miR-5004-3p
- hsa-miR-4722-5p
- hsa-miR-769-3p
- hsa-miR-103a-3p
- hsa-miR-4505
- hsa-miR-20b-5p
- hsa-miR-106b-5p
- hsa-miR-4673
- hsa-miR-124-3p
- hsa-miR-194-5p
- hsa-miR-520g-3p
- hsa-miR-5787
- hsa-miR-6884-5p
- hsa-miR-670-3p
- hsa-miR-6832-5p
- hsa-miR-1261
- hsa-miR-3674
- hsa-miR-519d-3p
- hsa-miR-450b-3p
- hsa-miR-4731-5p
- hsa-miR-3916
- hsa-miR-520h
- hsa-miR-6840-3p
- hsa-miR-526b-3p
- hsa-miR-638
- hsa-miR-17-5p
- hsa-miR-20a-5p
- hsa-miR-34c-5p
- hsa-miR-34b-5p
- hsa-miR-4786-3p
- hsa-miR-208b-5p
- hsa-miR-6859-5p
- hsa-miR-338-5p

microRNA set: maintenance of protein location in cell (GO:0032507)
